Gene list: PMC4597608-12979 2015 42 MOESM2 ESM.xls-down Q1 Vs Q2-Unnamed 12
Species: Homo sapiens
Database: Enrichr library Rummagene signatures
Study: PMC4597608
Set type: gene sets mined from supplementary tables of open-access papers
Resource: https://rummagene.com/

Labelled down (413):
RRP12, DAPK1, PKD2, NFXL1, ASH1L, IL4R, PSMD14, AK2, ATE1, KHDC4, CAPN2, MARCHF6, RBL2, REXO4, GFRA1, IARS1, FOXN3, HP1BP3, CDC14C, SND1, ARID1A, SLBP, UBE2I, PPP3CB, NUCLEOLIN,
FOXO1, ARHGEF12, PTPA, TBC1D14, LAPTM4A, ADAMTS6, ATG7, TNKS, HIRA, ATP13A1, ZZEF1, FXR1, ASH2L, PCSK6, USP6, OCA2, RERE, TIMM23B, MEIS1, MYO10, TRERF1, GTF3C5, RUSC2, AKT3, FLNA,
SLC3A2, ASAP1, ZNF652, ME1, CSNK1G1, LRP11, NID1, GLI1, FKBP5, DHX8, GAK, ALDH1L1, AFF3, PIMREG, USP9Y, RAPGEF5, SLC9D1, CLIP1, SCRIB, FBXO31, SCN8A, RNF170, PDGFRA, MAP4K2, RREB1,
ADIPOR2, PRDM4, RPS6KC1, SF1, SYNE1, NUDT9, CIZ1, LPAR1, RNF24, TBCD, PABPC3, TP63, CYP26B1, PSEN2, ACVR1B, YAP1, FBF1, CACHD1, RBM6, CD44, YTHDF2, RARS2, DIAPH1, GSR, DROSHA,
GABPA, HNRNPM, AHI1, SCIMP, MCFD2, PPP2R3B, EBF1, ELOC, RTN4IP1, TRIM24, MFSD8, NT5C3B, TBC1D22A, AGAP1, ECPAS, ZBTB8A, HM13, ATRX, PPIL2, PACS1, CEP128, MFN2, NBAS, NDST1, GADD45A,
DTL, PRELID3A, SATB2, WDR37, SLC43A1, TRIO, GEMIN5, TIMELESS, ACTR2, CDK14, SPPL3, FANCA, KDM4B, DBNL, BANP, CCDC57, RNF13, SCARB1, STK3, MYO9B, EIF2AK4, PTGR1, FBL, CHN1, DAGLB,
OTUD7A, PHLPP2, GPI, TBCK, CDC14B, IDS, FNDC3B, MSH3, NARS2, PACS2, FAM13B, ZFAND3, SLC25A16, BCAT1, CYFIP1, PLTP, ANAPC7, USP32, AP2A2, ANKHD1, FLNB, PSMB5, WDFY3, SETD5, NCOA4,
EEF2K, TTLL5, METAP2, LARP1B, NUP98, MCM3, CPT1A, SPATS2L, HIP1, TASOR2, IFI30, DNA2, JPT1, PFKP, FTO, ARHGAP5, PTP4A2, HSPA9, EZH1, NPHP4, BLTP3A, TLK2, DHRSX, NIBAN2, ARPC2,
EIF4G3, ACSS3, AARS1, GABRE, CCS, ATF1, SPAG9, VPS13D, GLIS3, DCAF17, FBXO42, PDLIM5, UTP4, RNF10, STIM1, USP45, TIPIN, PICALM, AGO2, HIBADH, MGAT5B, WWC2, PPM1D, SIK3, TANC1,
ZBTB46, REV3L, CELSR1, NHS, EHMT1, HIVEP3, GALNT17, HOOK3, RANGAP1, AARSD1, NFATC2IP, MTOR, MOCOS, CAP2, CUX1, FKBP8, PRKDC, TCF25, SLC30A6, MLH3, EPB41L5, ADAR, EIF2S2, EIF4B, INPP4B,
DENND4A, ZKSCAN2, ASAP2, CCNY, EML5, PTPN11, ITCH, KLC1, BACH2, FBXO9, RAD23B, INTS4, MTCH2, NTRK3, VIRMA, ITPK1, PLEKHM3, VPS39, KNTC1, MAPDA, AOPEP, ATAD2, ARPC1B, KLF12, CD99L2,
PIP5K1C, BABAM1, USP13, MPPED2, PTGES3L-AARSD1, TPST2, RPL27A, THSD4, RPH3AL, GUCY1A2, PTPDC1, EARS2, RFWD3, MAT2A, TMEM165, TNFRSF19, LRCH3, CELF1, TIMM23, HECW2, TMEM230, EIF3M, PDE8A, LMNB2, XPO1,
TRAM2, TTC7B, PARP8, LDLR, NUP107, CTNNA2, GFPT1, PEX6, XPO6, VPS35L, ARMH3, ANKHD1-EIF4EBP3, ARVCF, ANKRD11, RNF111, UGGT1, VASP, ACY1, MYO1C, TMEM209, ZBTB25, SPIDR, IPO9, PTK2, RANBP9,
CAPZA1, FCHSD2, OCRL, TSG101, BMPR2, NDUFS3, MCOLN2, TLCD4, LCOR, MVP, ELF2, SMAD7, HECW1, DOCK1, LPIN1, UBE2K, MYT1L, FRYL, PRKAR1B, HEATR5A, FGD1, ANAPC2, ITGAV, PGLS, BZW2,
PPA1, GCLM, U2AF2, NADSYN1, TATDN3, LIN52, HSPA12A, ATP2A1, ZC3H7B, TTC17, COP1, SETBP1, CNN2, TPTE, ABCC1, TNRC6A, FADS2, USP10, UGGT2, MAPKAP1, MAP3K5, DUS2, ZBTB35, DNAH14, PRRX1,
TTC38, SMARCC1, PDCD6IP, ZZZ3, GLG1, SLF2, AMBRA1, THADA, KAT6B, EFEMP1, IGF2BP2, CSPP1, SNRK, NIPBL, PCNX2, JADE1, LRRFIP2, LITAF, PTPN14, POLR1B, SPG7, MAP4K1, PKM, UBE2J2, DNAJC6,
ADGRA3, NUP155, PABPC1, SKA3, BICRAL, GLE1, BCR, GARIN1A, PHF13, SEC24A, RBM5, TPTE2, RBBP8
